Set: GOMF_NEUROPEPTIDE_BINDING
Species: Mus musculus
Database: MSigDB 2026.2.Mm, GO molecular function
Description: neuropeptide binding
Exact source: GO:0042923

Members (37):
Mrgprx2, Mc3r, Sstr5, Cmklr2, Ptgdr2, Sstr4, Sstr1, Mrgpra2a, Oprk1, Gpr171, Galr1, Oprd1, Mrgprb3, Gpr149, Mrgpra9, Nmur1, Adcyap1r1, Mchr1, Mrgprb1, Mrgprb2, Mrgprb8, Mrgpra4, Mrgpra3, Nmur2, Oprl1,
Sstr2, Mrgprb5, Mc4r, Kiss1r, Sorl1, Npbwr1, Grpr, Mrgprb4, Sstr3, Oprm1, Gpr37, Galr2
